Phenotype: Hip contracture
Species: Homo sapiens
Database: Human Phenotype Ontology gene annotations
Description: Lack of full passive range of motion (restrictions in flexion, extension, or other movements) of the hip joint resulting from structural changes of non-bony tissues, such as muscles, tendons, ligaments, joint capsules and/or skin.
Identifier: HP:0003273
Synonyms: Flexion contracture of hips; Flexion contractures of hips; Hip contractures; Hip flexion contractures
Parent terms: is a Abnormal hip joint morphology; is a Lower-limb joint contracture
Child terms with annotated genes: Hip flexion contracture (3)

Genes with this phenotype in their diseases (64):
- TPM3 (tropomyosin 3): Congenital fiber-type disproportion myopathy (ORPHA:2020, occasional)
- SLC26A2 (solute carrier family 26 member 2): diastrophic dysplasia (OMIM:222600)
- RYR1 (ryanodine receptor 1): Autosomal recessive centronuclear myopathy (ORPHA:169186, occasional)
- LGI4 (leucine rich repeat LGI family member 4): arthrogryposis multiplex congenita 1, neurogenic, with myelin defect (OMIM:617468, 3/3)
- MMP2 (matrix metallopeptidase 2): multicentric osteolysis, nodulosis, and arthropathy (OMIM:259600)
- GARS1 (glycyl-tRNA synthetase 1): spinal muscular atrophy, infantile, James type (OMIM:619042, 1/1)
- HSPG2 (heparan sulfate proteoglycan 2): Schwartz-Jampel syndrome type 1 (OMIM:255800); Schwartz-Jampel syndrome (ORPHA:800, frequent)
- TRPV4 (transient receptor potential cation channel subfamily V member 4): autosomal dominant distal hereditary motor neuronopathy 8 (OMIM:600175)
- SLC10A7 (solute carrier family 10 member 7): short stature, amelogenesis imperfecta, and skeletal dysplasia with scoliosis (OMIM:618363)
- SPEG (striated muscle enriched protein kinase): Autosomal recessive centronuclear myopathy (ORPHA:169186, occasional); myopathy, centronuclear, 5 (OMIM:615959, 1/3)
- TPM2 (tropomyosin 2): arthrogryposis, distal, type 1A (OMIM:108120); Congenital fiber-type disproportion myopathy (ORPHA:2020, occasional)
- MYL2 (myosin light chain 2): Congenital fiber-type disproportion myopathy (ORPHA:2020, occasional)
- COL2A1 (collagen type II alpha 1 chain): Kniest dysplasia (OMIM:156550)
- SCN4A (sodium voltage-gated channel alpha subunit 4): congenital myopathy 22A, classic (OMIM:620351, 2/5); congenital myopathy 22B (OMIM:620369, 3/10)
- HACD1 (3-hydroxyacyl-CoA dehydratase 1): Congenital fiber-type disproportion myopathy (ORPHA:2020, occasional)
- MAP3K20 (mitogen-activated protein kinase kinase kinase 20): Congenital fiber-type disproportion myopathy (ORPHA:2020, occasional)
- GNPAT (glyceronephosphate O-acyltransferase): rhizomelic chondrodysplasia punctata type 2 (OMIM:222765, 1/1)
- TELO2 (telomere maintenance 2): TELO2-related intellectual disability-neurodevelopmental disorder (ORPHA:488642, occasional)
- RMRP (RNA component of mitochondrial RNA processing endoribonuclease): anauxetic dysplasia 1 (OMIM:607095, 1/2)
- MYH3 (myosin heavy chain 3): contractures, pterygia, and spondylocarpotarsal fusion syndrome 1A (OMIM:178110, 2/4); Freeman-Sheldon syndrome (OMIM:193700, 15/26)
- FILIP1 (filamin A interacting protein 1): neuromuscular disorder, congenital, with dysmorphic facies (OMIM:620775, 4/6)
- FKBP10 (FKBP prolyl isomerase 10): Bruck syndrome 1 (OMIM:259450)
- ERLIN2 (ER lipid raft associated 2): Autosomal spastic paraplegia type 18 (ORPHA:209951, occasional)
- PPFIA3 (PPFI scaffold protein A3): PPFIA3-related neurodevelopmental disorder (OMIM:621122, 1/3)
- LMNA (lamin A/C): Emery-Dreifuss muscular dystrophy 2, autosomal dominant (OMIM:181350, 13/41); congenital muscular dystrophy due to LMNA mutation (OMIM:613205, 3/5)
- APC2 (APC regulator of Wnt signaling pathway 2): Sotos syndrome (ORPHA:821, very rare)
- PIGY (phosphatidylinositol glycan anchor biosynthesis class Y): hyperphosphatasia with impaired intellectual development syndrome 6 (OMIM:616809, 2/2)
- MAP3K7 (mitogen-activated protein kinase kinase kinase 7): frontometaphyseal dysplasia 2 (OMIM:617137)
- TNNT1 (troponin T1, slow skeletal type): nemaline myopathy 5B, autosomal recessive, childhood-onset (OMIM:620386, 4/4); Amish nemaline myopathy (ORPHA:98902, frequent); nemaline myopathy 5 (OMIM:605355, 6/6)
- NFATC2 (nuclear factor of activated T cells 2): joint contractures, osteochondromas, and B-cell lymphoma (OMIM:620232, 1/1)
- SCYL2 (SCY1 like pseudokinase 2): Neurogenic arthrogryposis multiplex congenita (ORPHA:1143, occasional)
- BICD2 (BICD cargo adaptor 2): autosomal dominant childhood-onset proximal spinal muscular atrophy with contractures (OMIM:615290, 2/18)
- GNB2 (G protein subunit beta 2): neurodevelopmental disorder with hypotonia and dysmorphic facies (OMIM:619503, 1/1)
- RNU4ATAC (RNA, U4atac small nuclear): microcephalic osteodysplastic primordial dwarfism type I (OMIM:210710); Roifman syndrome (ORPHA:353298, frequent); Roifman syndrome (OMIM:616651)
- PIGA (phosphatidylinositol glycan anchor biosynthesis class A): multiple congenital anomalies-hypotonia-seizures syndrome 2 (OMIM:300868, 1/2)
- NALCN (sodium leak channel, non-selective): congenital contractures of the limbs and face, hypotonia, and developmental delay (OMIM:616266, 9/14)
- KAT6B (lysine acetyltransferase 6B): Genitopatellar syndrome (ORPHA:85201, very frequent); genitopatellar syndrome (OMIM:606170)
- PTH1R (parathyroid hormone 1 receptor): metaphyseal chondrodysplasia, Jansen type (OMIM:156400)
- NSD1 (nuclear receptor binding SET domain protein 1): Sotos syndrome (ORPHA:821, very rare)
- UBA1 (ubiquitin like modifier activating enzyme 1): Infantile-onset X-linked spinal muscular atrophy (ORPHA:1145, frequent)
- COL25A1 (collagen type XXV alpha 1 chain): Neurogenic arthrogryposis multiplex congenita (ORPHA:1143, occasional)
- SLC6A9 (solute carrier family 6 member 9): atypical glycine encephalopathy (OMIM:617301)
- TGFB2 (transforming growth factor beta 2): Camurati-Engelmann disease 2 (OMIM:606631)
- COL6A3 (collagen type VI alpha 3 chain): Ullrich congenital muscular dystrophy 1C (OMIM:620728, 5/5)
- ERGIC1 (endoplasmic reticulum-golgi intermediate compartment 1): Neurogenic arthrogryposis multiplex congenita (ORPHA:1143, occasional)
- MUSK (muscle associated receptor tyrosine kinase): fetal akinesia deformation sequence 1 (OMIM:208150, 10/13)
- PNPT1 (polyribonucleotide nucleotidyltransferase 1): Combined oxidative phosphorylation defect type 13 (ORPHA:319514, occasional)
- MYL1 (myosin light chain 1): congenital myopathy with reduced type 2 muscle fibers (OMIM:618414, 1/2)
- FBN2 (fibrillin 2): congenital contractural arachnodactyly (OMIM:121050, 32/121)
- GNPTAB (N-acetylglucosamine-1-phosphate transferase subunits alpha and beta): Mucolipidosis type II (ORPHA:576, occasional)
- TTN (titin): Autosomal recessive centronuclear myopathy (ORPHA:169186, occasional)
- ZC4H2 (zinc finger C4H2-type containing): Wieacker-Wolff syndrome, female-restricted (OMIM:301041)
- BIN1 (bridging integrator 1): Autosomal recessive centronuclear myopathy (ORPHA:169186, occasional)
- PI4KA (phosphatidylinositol 4-kinase alpha): hereditary spastic paraplegia 84 (OMIM:619621, 1/2)
- HS2ST1 (heparan sulfate 2-O-sulfotransferase 1): neurofacioskeletal syndrome with or without renal agenesis (OMIM:619194, 3/4)
- ITGA7 (integrin subunit alpha 7): Congenital fiber-type disproportion myopathy (ORPHA:2020, occasional)
- MYL11 (myosin light chain 11): arthrogryposis, distal, type 1C (OMIM:619110, 6/15)
- F8 (coagulation factor VIII): Moderate hemophilia A (ORPHA:169805, very rare)
- SELENON (selenoprotein N): Rigid spine syndrome (ORPHA:97244, frequent); Congenital fiber-type disproportion myopathy (ORPHA:2020, occasional)
- UNC80 (unc-80 subunit of NALCN channel complex): hypotonia, infantile, with psychomotor retardation and characteristic facies 2 (OMIM:616801, occasional)
- ZBTB20 (zinc finger and BTB domain containing 20): Primrose syndrome (OMIM:259050); Intellectual disability-cataracts-calcified pinnae-myopathy syndrome (ORPHA:3042, very frequent)
- COL6A2 (collagen type VI alpha 2 chain): Ullrich congenital muscular dystrophy 1B (OMIM:620727, 1/1)
- ERCC8 (ERCC excision repair 8, CSA ubiquitin ligase complex subunit): Cockayne syndrome type 1 (OMIM:216400, 1/2)
- ACTA1 (actin alpha 1, skeletal muscle): Rigid spine syndrome (ORPHA:97244, frequent); Congenital fiber-type disproportion myopathy (ORPHA:2020, occasional)

Genes in whose patients this phenotype was looked for and not seen (1):
- DST (dystonin): lethal congenital contracture syndrome 12 (OMIM:621511, 0/1)

Further genes annotated to more specific terms (3):
FEM1B, THOC2, DONSON
